Gene set: Signaling by ERBB4
Species: Homo sapiens
Database: Harmonizome dataset Reactome Pathways 2024
Link: https://reactome.org/PathwayBrowser/#/R-HSA-1236394
Set type: pathway
Association: protein-pathway associations from curated pathways
Measurement: association by literature curation

Genes (58):
ADAM17 ADAP1 APH1A APH1B APOE BTC CSN2 CXCL12 DLG4 EGF EGFR ERBB3 ERBB4 EREG ESR1 GABRA1 GABRB1 GABRB2 GABRB3 GABRG2 GABRG3 GABRQ GFAP GRB2 HBEGF
HRAS ITCH KRAS MXD4 NCOR1 NCSTN NEDD4 NRAS NRG1 NRG2 NRG3 NRG4 PGR PIK3CA PIK3R1 PSEN1 PSEN2 PSENEN RPS27A S100B SHC1 SOS1 SPARC SRC STAT5A
STMN1 TAB2 UBA52 UBB UBC WWOX WWP1 YAP1
